intracellular signal transduction
Aspergillus nidulans FGSC A4, Gene Ontology annotations

The process in which a signal is passed on to downstream components within the cell, which become activated themselves to further propagate the signal and finally trigger a change in the function or state of the cell.

Identifier: GO:0035556
Parent terms: is a signal transduction
Child terms with annotated genes: cell cycle checkpoint signaling (43); phosphorelay signal transduction system (20); ER-nucleus signaling pathway (5); osmosensory signaling pathway (10); endoplasmic reticulum unfolded protein response (9); stress-activated protein kinase signaling cascade (4); TOR signaling (11); mitochondria-nucleus signaling pathway (2); signal transduction in response to DNA damage (23); phosphatidylinositol-mediated signaling (4); intracellular signaling cassette (54)
Aspect: biological process
Evidence codes: IBA biological aspect of ancestor; IDA direct assay; IEA electronic annotation; IMP mutant phenotype

Genes annotated directly (5):
- cmkA: acts upstream of or within, IDA PMID:9013558
- cyaA: involved in, IBA; IEA
- flbA (developmental regulator FlbA): involved in, IEA | acts upstream of or within, IMP PMID:7830576
- ANIA_05666 (mitogen-activated serine/threonine-protein kinase mpkA): involved in, IBA | acts upstream of or within, IMP PMID:10220889
- imeB (protein imeB): involved in, IMP PMID:19210625; IBA

Genes annotated directly: involved in, IEA (15):
- ANIA_02947 (putative phosphoinositide-specific phospholipase C)
- ANIA_05677 (GTPase-activating protein RGD2)
- tor (phosphatidylinositol kinase-related protein kinase torA)
- sitA (protein sitA)
- ANIA_10442 (putative Rho guanyl nucleotide exchange factor)
- tel1
- ANIA_00664 (protein plcA)
- atrA (protein kinase MEC1)
- ANIA_07143 (putative ribosome associated DnaJ chaperone Zuotin)
- pldA (protein pldA)
- ANIA_08812 (putative ABC transporter)
- iml1 (GTPase-activating protein IML1)
- ANIA_07206 (Ras family GTPase TEM1)
- ANIA_02586 (uncharacterized protein)
- rom2 (putative Rho guanyl nucleotide exchange factor (Rom2))

Genes annotated directly: involved in, IBA (21):
ANIA_02054, ANIA_03110, ANIA_04536, ANIA_05529, ANIA_05674, ANIA_05973, ANIA_06339, ANIA_07537, ANIA_07572, ANIA_08234, ANIA_08751, ANIA_08836, ANIA_10082, ANIA_10325, ANIA_10462, ANIA_10895, ANIA_10937, cbk1, pkcA, schA, ste20

Further genes annotated to more specific terms (134):
ANIA_00103, ANIA_00120, ANIA_00163, ANIA_00329, ANIA_00449, ANIA_00463, ANIA_00556, ANIA_00655, ANIA_00696, ANIA_00872, ANIA_00909, ANIA_01025, ANIA_01133, ANIA_01335, ANIA_01510, ANIA_01545, ANIA_01759, ANIA_01902, ANIA_02130, ANIA_02269, ANIA_02363, ANIA_02439, ANIA_02459, ANIA_02511, ANIA_02581,
ANIA_02927, ANIA_02969, ANIA_03092, ANIA_03102, ANIA_03159, ANIA_03214, ANIA_03372, ANIA_03449, ANIA_03450, ANIA_03619, ANIA_03620, ANIA_03746, ANIA_03815, ANIA_03842, ANIA_03946, ANIA_04085, ANIA_04113, ANIA_04134, ANIA_04189, ANIA_04279, ANIA_04369, ANIA_04447, ANIA_04571, ANIA_04639, ANIA_04685,
ANIA_04709, ANIA_04795, ANIA_04818, ANIA_04926, ANIA_04980, ANIA_05165, ANIA_05494, ANIA_05516, ANIA_05787, ANIA_05814, ANIA_05815, ANIA_05895, ANIA_06044, ANIA_06288, ANIA_06304, ANIA_06590, ANIA_06616, ANIA_06820, ANIA_06878, ANIA_06896, ANIA_06977, ANIA_07041, ANIA_07563, ANIA_07661, ANIA_07695,
ANIA_07737, ANIA_07783, ANIA_07945, ANIA_08173, ANIA_08282, ANIA_08290, ANIA_08817, ANIA_08876, ANIA_09048, ANIA_09435, ANIA_09467, ANIA_10241, ANIA_10251, ANIA_10307, ANIA_10363, ANIA_10756, ANIA_10853, bck1, bimG, bipA, capA, cbpA, ccr4, cdcA, cnaA,
cnaB, cpcB, cpcC, dot1, fphA, fprA, get3, ireA, mpkB, mpkC, mus81, nikA, pbsA, pkaA, pkhB, ppgA, preA, rasA, rasB, rgd1, rhbA, sakA, sepH, sho1, srrA,
sskA, sskB, ste7, stt4, tcsA, tcsB, tof1, yos9, ypdA
